# NONHSAG019814

Organism: Homo sapiens
Source: miEAA, NPInter mature

microRNAs (8):
- hsa-miR-23b-3p
- hsa-miR-182-3p
- hsa-miR-23a-3p
- hsa-miR-23c
- hsa-miR-4782-5p
- hsa-miR-219a-5p
- hsa-miR-130a-3p
- hsa-miR-382-5p
